Organism: Caenorhabditis elegans
Source: Alliance of Genome Resources curated wild-type expression

Genes expressed here (3):
- fozi-1 (Formin-homology and zinc finger domains protein 1): (Nematoda Life Stage, immunohistochemistry) PMID:17138663
- unc-130 (Forkhead box protein unc-130): (Nematoda Life Stage, expression assay) PMID:29155044; (Nematoda Life Stage, in situ reporter) PMID:29155044
- hlh-8 (Twist-related protein): (Nematoda Life Stage, immunohistochemistry) PMID:9716413; (Nematoda Life Stage, in situ reporter) PMID:9716413

Structure: M.vraa
Post-embryonic cell of pedigree M.vraa.
Identifier: WBbt:0007193
Parent terms: is a post-embryonic cell; is a body wall muscle cell from M lineage; is a VMR
